DEPRESSIVE SYMPTOM IMPROVEMENT
Homo sapiens, Enrichr library GWAS Catalog 2025

Set type: genes mapped to variants associated with a trait
Resource: https://www.ebi.ac.uk/gwas

Genes (10):
ARSB CCSER1 EVPL LDLRAD4 MUC5B SGCZ STK3 TGM4 WDR64 ZDHHC3
